Organism: Homo sapiens
Source: DisGeNET, all sources
Class: Anatomical Abnormality

Score below 0.1, mostly text-mined (14):
BCL2 ERBB2 EZH2 NR5A1 IFI27 PSMD9 BAP1 ZNRD2 DCTN6 TMED7 BCCIP TICAM2 TMED7-TICAM2 H3P23

Disease: Epithelial inclusion cyst
UMLS: C0259770
